tail dermomyotome
Mus musculus, Alliance of Genome Resources curated wild-type expression

Identifier: EMAPA:29703
Parent terms: is a dermomyotome; part of tail somite
Child terms with annotated genes: tail myotome (1); tail dermatome (2)
Aspect: anatomical structure

Genes expressed here (38):
- Mab21l2 (mab-21-like 2): (TS18, RNA in situ) PMID:10495284
- Sim1 (single-minded family bHLH transcription factor 1): (TS17, RNA in situ) PMID:10457014
- Tgfb2 (transforming growth factor, beta 2): (TS20, RNA in situ) PMID:7687212
- Nbl1 (NBL1, DAN family BMP antagonist): (TS17, RNA in situ) PMID:10208746
- Acta1 (actin alpha 1, skeletal muscle): (TS17, immunohistochemistry) PMID:1893870; (TS17, RNA in situ) PMID:1893870
- Yaf2 (YY1 associated factor 2): (TS16, RNA in situ) PMID:14557078
- Fgf4 (fibroblast growth factor 4): (TS21, RNA in situ) PMID:7684245
- Rxrg (retinoid X receptor gamma): (TS20, RNA in situ) PMID:8199055
- Pdgfa (platelet derived growth factor, alpha): (TS17, RNA in situ) PMID:11060232
- Msc (musculin): (TS19, RNA in situ) PMID:9767165
- Lingo1 (leucine rich repeat and Ig domain containing 1): (TS17, RNA in situ) PMID:18297755; (TS18, RNA in situ) PMID:18297755
- Dusp6 (dual specificity phosphatase 6): (TS19, RNA in situ) PMID:11960712; (TS21, RNA in situ) PMID:11960712
- Pcdh19 (protocadherin 19): (TS20, RNA in situ) PMID:16682261
- Anxa11 (annexin A11): (TS20, RNA in situ) PMID:16127703
- Kcne5 (potassium voltage-gated channel subfamily E regulatory subunit 5): (TS20, RNA in situ) PMID:10493825
- Flna (filamin, alpha): (TS22, RNA in situ) PMID:10679933
- Ankrd2 (ankyrin repeat domain 2): (TS22, RNA in situ) PMID:10873377
- Fgf6 (fibroblast growth factor 6): (TS20, RNA in situ) PMID:8223280
- Hoxb1 (homeobox B1): (TS17, RNA in situ) PMID:9415428
- Dct (dopachrome tautomerase): (TS20, RNA in situ) PMID:7536655
- En1 (engrailed 1): (TS22, immunohistochemistry) PMID:19940436; (TS20, RNA in situ) PMID:2907320; 1 more
- Popdc2 (popeye domain containing 2): (TS20, knock-in reporter) PMID:18189275
- Myog (myogenin): (TS19, RNA in situ) PMID:15520282; (TS19, RNA in situ) PMID:10804169; 2 more
- Actc1 (actin, alpha, cardiac muscle 1): (TS17, RNA in situ) PMID:7687212; (TS17, immunohistochemistry) PMID:1893870; 1 more
- Gnas (GNAS complex locus): (TS19, RNA in situ) PMID:11118888
- Myf6 (myogenic factor 6): (TS17, immunohistochemistry) PMID:7929574
- Bhlhe41 (basic helix-loop-helix family, member e41): (TS17, RNA in situ) PMID:12175508; (TS19, RNA in situ) PMID:12175508
- Myf5 (myogenic factor 5): (TS19, knock-in reporter) PMID:12798290; (TS20, knock-in reporter) PMID:12798290
- Scube3 (signal peptide, CUB domain, EGF-like 3): (TS17, RNA in situ) PMID:17258941
- Arid5b (AT-rich interaction domain 5B): (TS20, RNA in situ) PMID:11404092
- Pax3 (paired box 3): (TS19, RNA in situ) PMID:8155581
- Kitl (kit ligand): (TS17, immunohistochemistry) PMID:10364428; (TS17, RNA in situ) PMID:7521281
- Met (met proto-oncogene, receptor tyrosine kinase): (TS16, RNA in situ) PMID:8631247
- Shisa2 (shisa family member 2): (TS19, RNA in situ) PMID:16773659
- Gja1 (gap junction protein, alpha 1): (TS21, immunohistochemistry) PMID:1315676; (TS20, immunohistochemistry) PMID:1315676
- Vgll2 (vestigial like family member 2): (TS18, RNA in situ) PMID:12376544
- Apod (apolipoprotein D): (TS17, RNA in situ) PMID:11744388
- Fgfr1 (fibroblast growth factor receptor 1): (TS18, RNA in situ) PMID:1321062

Further genes annotated to more specific terms (3):
Col1a1, Col1a2, Fgf7
